# Trypanosomiasis

Organism: Homo sapiens
Source: Harmonizome dataset DisGeNET Gene-Disease Associations
Set type: disease
Association: gene-disease associations curated from genetic association studies
Measurement: genetic association by data aggregation from genome-wide association and other genetic association studies

A parasitic protozoa infectious disease that involves infection caused by parasitic protozoan of the genus Trypanosoma in animals and humans. (Human Disease Ontology, DOID_10113)

Genes (22):
- A2M (alpha-2-macroglobulin)
- ACHE (acetylcholinesterase (Yt blood group))
- ADA (adenosine deaminase)
- ALB (albumin)
- APBB3 (amyloid beta precursor protein binding family B member 3)
- APOL1 (apolipoprotein L1)
- BCHE (butyrylcholinesterase)
- EPO (erythropoietin)
- HP (haptoglobin)
- HPR (haptoglobin-related protein)
- HSP90AA1 (heat shock protein 90 alpha family class A member 1)
- IL10 (interleukin 10)
- IL4 (interleukin 4)
- MSR1 (macrophage scavenger receptor 1)
- MT-CYB (mitochondrially encoded cytochrome b)
- MTAP (methylthioadenosine phosphorylase)
- PEX14 (peroxisomal biogenesis factor 14)
- PEX3 (peroxisomal biogenesis factor 3)
- SRA1 (steroid receptor RNA activator 1)
- TBR1 (T-box brain transcription factor 1)
- TMPRSS11D (transmembrane serine protease 11D)
- TPH1 (tryptophan hydroxylase 1)

Link: https://www.disgenet.org/browser/0/1/0/C0041227
